# Inh L1-5 Vip Cd27-As1 (id:291)

Organism: Homo sapiens
Source: Enrichr library HuBMAP ASCT plus B augmented w RNAseq Coexpression
Set type: marker genes of a cell type
Resource: https://hubmapconsortium.github.io/ccf-asct-reporter/

Genes (99):
- ADCY2 (adenylate cyclase 2)
- ADGRV1 (adhesion G protein-coupled receptor V1)
- AK9 (adenylate kinase 9)
- ANKFN1 (ankyrin repeat and fibronectin type III domain containing 1)
- ARMC3 (armadillo repeat containing 3)
- ASB3 (ankyrin repeat and SOCS box containing 3)
- ASXL3 (ASXL transcriptional regulator 3)
- BAZ2B (bromodomain adjacent to zinc finger domain 2B)
- C6orf118 (chromosome 6 open reading frame 118)
- C8orf34 (chromosome 8 open reading frame 34)
- CACNB4 (calcium voltage-gated channel auxiliary subunit beta 4)
- CCDC171 (coiled-coil domain containing 171)
- CCDC180 (coiled-coil domain containing 180)
- CCDC30 (coiled-coil domain containing 30)
- CEP162 (centrosomal protein 162)
- CFAP221 (cilia and flagella associated protein 221)
- CFAP47 (cilia and flagella associated protein 47)
- CFAP69 (cilia and flagella associated protein 69)
- CHL1 (cell adhesion molecule L1 like)
- CHRNA7 (cholinergic receptor nicotinic alpha 7 subunit)
- CHST9 (carbohydrate sulfotransferase 9)
- CXXC4 (CXXC finger protein 4)
- DCDC1 (doublecortin domain containing 1)
- DCX (doublecortin)
- DNAH11 (dynein axonemal heavy chain 11)
- DNAH12 (dynein axonemal heavy chain 12)
- DNAH6 (dynein axonemal heavy chain 6)
- DNAH7 (dynein axonemal heavy chain 7)
- DNAH9 (dynein axonemal heavy chain 9)
- DPP10 (dipeptidyl peptidase like 10)
- DYDC2 (DPY30 domain containing 2)
- DZIP3 (DAZ interacting zinc finger protein 3)
- EFCAB6 (EF-hand calcium binding domain 6)
- EFHC1 (EF-hand domain containing 1)
- EGFEM1P (EGF like and EMI domain containing 1, pseudogene)
- EPB41L4A (erythrocyte membrane protein band 4.1 like 4A)
- ERICH3 (glutamate rich 3)
- ERVW-1 (endogenous retrovirus group W member 1, envelope)
- ESRRG (estrogen related receptor gamma)
- FAM221A (family with sequence similarity 221 member A)
- FAM227A (family with sequence similarity 227 member A)
- FAM228B (family with sequence similarity 228 member B)
- FAM81B (family with sequence similarity 81 member B)
- FBXO15 (F-box protein 15)
- FGF13 (fibroblast growth factor 13)
- FSIP2 (fibrous sheath interacting protein 2)
- GRM7 (glutamate metabotropic receptor 7)
- HYDIN (HYDIN axonemal central pair apparatus protein)
- ILDR2 (immunoglobulin like domain containing receptor 2)
- INTU (inturned planar cell polarity protein)
- IQGAP2 (IQ motif containing GTPase activating protein 2)
- JAKMIP2 (janus kinase and microtubule interacting protein 2)
- KANSL1L (KAT8 regulatory NSL complex subunit 1 like)
- KCNN3 (potassium calcium-activated channel subfamily N member 3)
- KIAA2012 (KIAA2012)
- KIF6 (kinesin family member 6)
- KPNA5 (karyopherin subunit alpha 5)
- LRP2 (LDL receptor related protein 2)
- LRRC55 (leucine rich repeat containing 55)
- LRRC9 (leucine rich repeat containing 9)
- LSAMP (limbic system associated membrane protein)
- MAGI2 (membrane associated guanylate kinase, WW and PDZ domain containing 2)
- MAP3K19 (mitogen-activated protein kinase kinase kinase 19)
- N4BP2 (NEDD4 binding protein 2)
- NCALD (neurocalcin delta)
- NRXN1 (neurexin 1)
- PCDHA4 (protocadherin alpha 4)
- PCM1 (pericentriolar material 1)
- PCYT1B (phosphate cytidylyltransferase 1B, choline)
- PROM1 (prominin 1)
- PTPRZ1 (protein tyrosine phosphatase receptor type Z1)
- RAB3C (RAB3C, member RAS oncogene family)
- RFX3 (regulatory factor X3)
- RFX4 (regulatory factor X4)
- ROBO2 (roundabout guidance receptor 2)
- RPAP2 (RNA polymerase II associated protein 2)
- SERPINI2 (serpin family I member 2)
- SHPRH (SNF2 histone linker PHD RING helicase)
- SOX5 (SRY-box transcription factor 5)
- SPEF2 (sperm flagellar and cilia associated 2)
- SRGAP3 (SLIT-ROBO Rho GTPase activating protein 3)
- SSBP2 (single stranded DNA binding protein 2)
- STK33 (serine/threonine kinase 33)
- TBC1D32 (TBC1 domain family member 32)
- TEKT2 (tektin 2)
- TEX9 (testis expressed 9)
- TMEM232 (transmembrane protein 232)
- TSPAN19 (tetraspanin 19)
- WDPCP (WD repeat containing planar cell polarity effector)
- WDR49 (WD repeat domain 49)
- XKR4 (XK related 4)
- ZBBX (zinc finger B-box domain containing)
- ZDHHC15 (zDHHC palmitoyltransferase 15)
- ZNF292 (zinc finger protein 292)
- ZNF445 (zinc finger protein 445)
- ZNF493 (zinc finger protein 493)
- ZNF519 (zinc finger protein 519)
- ZNF660 (zinc finger protein 660)
- ZSCAN30 (zinc finger and SCAN domain containing 30)
